microRNA set: bile acid secretion (GO:0032782)
Species: Homo sapiens
Database: miEAA, GO Annotations indirect mature

microRNAs (28):
hsa-let-7b-5p hsa-miR-1249-5p hsa-miR-1321 hsa-miR-1827 hsa-miR-1910-3p hsa-miR-3150b-3p hsa-miR-335-5p hsa-miR-3612 hsa-miR-423-5p hsa-miR-4276 hsa-miR-4510 hsa-miR-4689 hsa-miR-4739 hsa-miR-4756-5p hsa-miR-4779 hsa-miR-4784 hsa-miR-5007-5p hsa-miR-5190 hsa-miR-6127 hsa-miR-6129 hsa-miR-6130 hsa-miR-6133 hsa-miR-650 hsa-miR-6511a-5p hsa-miR-6797-5p
hsa-miR-6858-5p hsa-miR-765 hsa-miR-877-3p
